RNA polymerase I cis-regulatory region sequence-specific DNA binding
Rattus norvegicus, Gene Ontology annotations

Binding to a specific upstream regulatory DNA sequence (transcription factor recognition sequence or binding site) located in cis relative to the transcription start site (i.e., on the same strand of DNA) of a gene transcribed by RNA polymerase I. RNA polymerase I elements are referred to either enhancers or upstream control element (UCE, or alternately referred to as the upstream element).

Identifier: GO:0001165
Parent terms: is a RNA polymerase I transcription regulatory region sequence-specific DNA binding
Aspect: molecular function
Evidence codes: IEA electronic annotation; ISO sequence orthology

Genes annotated directly (1):
- Ubtf (upstream binding transcription factor): enables, IEA; ISO

Shown not to apply (1):
- Pih1d1 (PIH1 domain containing 1): enables, ISO
